GO term: ribonucleoside triphosphate phosphatase activity
Species: Danio rerio
Database: Gene Ontology annotations
Description: Catalysis of the reaction: a ribonucleoside triphosphate + H2O = a ribonucleoside diphosphate + H+ + phosphate.
Identifier: GO:0017111
Synonyms: NTPase activity
Parent terms: is a pyrophosphatase activity
Child terms with annotated genes: GTPase activity (249); ATP hydrolysis activity (212)
Aspect: molecular function
Further genes annotated only to more specific terms: 457
Evidence codes: IBA biological aspect of ancestor; IEA electronic annotation

Genes annotated directly (7):
- rhot1a (ras homolog family member T1a): enables, IEA
- entpd4 (ectonucleoside triphosphate diphosphohydrolase 4): enables, IEA; IBA
- entpd2b (ectonucleoside triphosphate diphosphohydrolase 2b): enables, IBA
- rhot2 (ras homolog family member T2): enables, IEA
- entpd8 (ectonucleoside triphosphate diphosphohydrolase 8): enables, IBA
- entpd2a.2 (ectonucleoside triphosphate diphosphohydrolase 2a, tandem duplicate 2): enables, IBA
- ddx20 (DEAD-box helicase 20): enables, IEA
